# Arnold-Chiari malformation type I ORPHA:268882

Organism: Homo sapiens
Source: Enrichr library Orphanet Augmented 2021
Set type: genes associated with a disease
Resource: http://www.orphadata.org/

Genes (101):
ADGRG6, AJUBA, ALDH1A3, AMOTL2, ARSJ, BCAR1, BCAR3, BDNF, CALU, CAP2, CAV1, CAV2, CAVIN1, CCN1, CCN2, CCND1, CDR2L, CHST3, COL12A1, DCBLD2, DKK1, EGFR, EHD2, EPHA2, ERRFI1,
EVA1A, FHL2, FJX1, FKBP10, FKBP9, FOXC1, FRMD6, FZD6, GNG12, GPR39, GPRC5A, GPX8, ID1, IFNWP19, IGFBP6, ITGA2, ITGA3, KDELR3, KIRREL1, KITLG, KRT7, KRT80, LAMB1, LAMC1, LARP6,
LOXL2, LURAP1L, LYPD6, MATN3, MET, MYO1B, NQO1, NR2F2, NTN4, OSMR, P4HA2, PACSIN3, PARVA, PHLDA2, PLK2, PLOD2, PLS3, POPDC3, PPIC, PTHLH, RAET1G, RAI14, RHBDF1, RND3, RPSAP52,
S100A13, S100A16, S100A3, SCARA3, SDC1, SERPINE1, SERPINH1, SH2D5, SH3BP4, SIX4, SNAI2, SNX7, STC2, SYDE1, TEAD1, TEAD4, TFPI2, THAP10, TNFRSF12A, TPBG, TRNP1, TUBB3, ULBP3, VEGFC, WWTR1,
YAP1
